Organism: Homo sapiens
Source: Enrichr library Rummagene signatures
Set type: gene sets mined from supplementary tables of open-access papers
Resource: https://rummagene.com/

Labelled up (144):
- ABCG2 (ATP binding cassette subfamily G member 2 (JR blood group))
- ACKR5 (atypical chemokine receptor 5)
- ACOT13 (acyl-CoA thioesterase 13)
- ADGRL4 (adhesion G protein-coupled receptor L4)
- ADIPOQ (adiponectin, C1Q and collagen domain containing)
- ADSS1 (adenylosuccinate synthase 1)
- AK1 (adenylate kinase 1)
- AMN (amnion associated transmembrane protein)
- ANKRD2 (ankyrin repeat domain 2)
- ATP1B4 (ATPase Na+/K+ transporting family member beta 4)
- ATP5F1C (ATP synthase F1 subunit gamma)
- ATP5F1D (ATP synthase F1 subunit delta)
- ATP5MC3 (ATP synthase membrane subunit c locus 3)
- ATP5MF (ATP synthase membrane subunit f)
- ATP5MJ (ATP synthase membrane subunit j)
- ATP5MK (ATP synthase membrane subunit k)
- ATP5PD (ATP synthase peripheral stalk subunit d)
- ATP6V0A1 (ATPase H+ transporting V0 subunit a1)
- ATP6V1G1 (ATPase H+ transporting V1 subunit G1)
- AUH (AU RNA binding methylglutaconyl-CoA hydratase)
- BCKDHB (branched chain keto acid dehydrogenase E1 subunit beta)
- CARNS1 (carnosine synthase 1)
- CASQ2 (calsequestrin 2)
- CCL1 (C-C motif chemokine ligand 1)
- CD320 (CD320 molecule)
- CDC42EP3 (CDC42 effector protein 3)
- CKMT2 (creatine kinase, mitochondrial 2)
- CLCN1 (chloride voltage-gated channel 1)
- CLUH (CLUH binding protein of NUMT mRNA)
- COL6A3 (collagen type VI alpha 3 chain)
- COQ6 (coenzyme Q6, monooxygenase)
- COQ7 (coenzyme Q7, hydroxylase)
- COX17 (cytochrome c oxidase copper chaperone COX17)
- COX4I2 (cytochrome c oxidase subunit 4I2)
- COX5A (cytochrome c oxidase subunit 5A)
- COX6A1 (cytochrome c oxidase subunit 6A1)
- COX6C (cytochrome c oxidase subunit 6C)
- COX7B (cytochrome c oxidase subunit 7B)
- CSTA (cystatin A)
- DCUN1D2 (defective in cullin neddylation 1 domain containing 2)
- DECR1 (2,4-dienoyl-CoA reductase 1)
- ECH1 (enoyl-CoA hydratase 1)
- ECHS1 (enoyl-CoA hydratase, short chain 1)
- ECI1 (enoyl-CoA delta isomerase 1)
- EGF (epidermal growth factor)
- EGFL7 (EGF like domain multiple 7)
- ETFA (electron transfer flavoprotein subunit alpha)
- F8 (coagulation factor VIII)
- FBP2 (fructose-bisphosphatase 2)
- FBXO40 (F-box protein 40)
- FH (fumarate hydratase)
- FHOD1 (formin homology 2 domain containing 1)
- GPR157 (G protein-coupled receptor 157)
- HIBADH (3-hydroxyisobutyrate dehydrogenase)
- HOPX (HOP homeobox)
- IDH2 (isocitrate dehydrogenase (NADP(+)) 2)
- IDH3A (isocitrate dehydrogenase (NAD(+)) 3 catalytic subunit alpha)
- IDH3B (isocitrate dehydrogenase (NAD(+)) 3 non-catalytic subunit beta)
- IFI27 (interferon alpha inducible protein 27)
- IFI27L1 (interferon alpha inducible protein 27 like 1)
- IFI27L2 (interferon alpha inducible protein 27 like 2)
- ITGB1BP2 (integrin subunit beta 1 binding protein 2)
- KBTBD12 (kelch repeat and BTB domain containing 12)
- KBTBD13 (kelch repeat and BTB domain containing 13)
- KCNIP1 (potassium voltage-gated channel interacting protein 1)
- KGD4 (alpha-ketoglutarate dehydrogenase subunit 4)
- KLHL30 (kelch like family member 30)
- LAMB2 (laminin subunit beta 2)
- LRRC39 (leucine rich repeat containing 39)
- MAP3K6 (mitogen-activated protein kinase kinase kinase 6)
- MAP3K8 (mitogen-activated protein kinase kinase kinase 8)
- MAPKAPK3 (MAPK activated protein kinase 3)
- MDH2 (malate dehydrogenase 2)
- ME3 (malic enzyme 3)
- MICOS13 (mitochondrial contact site and cristae organizing system subunit 13)
- MKNK1 (MAPK interacting serine/threonine kinase 1)
- MTHFD2 (methylenetetrahydrofolate dehydrogenase (NADP+ dependent) 2, methenyltetrahydrofolate cyclohydrolase)
- NDUFA1 (NADH:ubiquinone oxidoreductase subunit A1)
- NDUFA2 (NADH:ubiquinone oxidoreductase subunit A2)
- NDUFA5 (NADH:ubiquinone oxidoreductase subunit A5)
- NDUFA6 (NADH:ubiquinone oxidoreductase subunit A6)
- NDUFAB1 (NADH:ubiquinone oxidoreductase subunit AB1)
- NDUFB1 (NADH:ubiquinone oxidoreductase subunit B1)
- NDUFB10 (NADH:ubiquinone oxidoreductase subunit B10)
- NDUFB2 (NADH:ubiquinone oxidoreductase subunit B2)
- NDUFB3 (NADH:ubiquinone oxidoreductase subunit B3)
- NDUFB5 (NADH:ubiquinone oxidoreductase subunit B5)
- NDUFB6 (NADH:ubiquinone oxidoreductase subunit B6)
- NDUFB7 (NADH:ubiquinone oxidoreductase subunit B7)
- NDUFC2 (NADH:ubiquinone oxidoreductase subunit C2)
- NDUFC2-KCTD14 (NDUFC2-KCTD14 readthrough)
- NDUFS2 (NADH:ubiquinone oxidoreductase core subunit S2)
- NDUFS6 (NADH:ubiquinone oxidoreductase subunit S6)
- NDUFS7 (NADH:ubiquinone oxidoreductase core subunit S7)
- NDUFV2 (NADH:ubiquinone oxidoreductase core subunit V2)
- NHERF4 (NHERF family PDZ scaffold protein 4)
- NIPSNAP2 (nipsnap homolog 2)
- NMRK2 (nicotinamide riboside kinase 2)
- ONECUT3 (one cut homeobox 3)
- P2RX5 (purinergic receptor P2X 5)
- PACSIN3 (protein kinase C and casein kinase substrate in neurons 3)
- PGK1 (phosphoglycerate kinase 1)
- PLCD4 (phospholipase C delta 4)
- PM20D2 (peptidase M20 domain containing 2)
- PPIF (peptidylprolyl isomerase F)
- PPP1R27 (protein phosphatase 1 regulatory subunit 27)
- PRDX3 (peroxiredoxin 3)
- PRKAG3 (protein kinase AMP-activated non-catalytic subunit gamma 3)
- PSPH (phosphoserine phosphatase)
- QRSL1 (glutaminyl-tRNA amidotransferase subunit QRSL1)
- RASL10A (RAS like family 10 member A)
- RGS16 (regulator of G protein signaling 16)
- RGS5 (regulator of G protein signaling 5)
- SCN4A (sodium voltage-gated channel alpha subunit 4)
- SDHB (succinate dehydrogenase complex iron sulfur subunit B)
- SDHD (succinate dehydrogenase complex subunit D)
- SESN2 (sestrin 2)
- SLC25A4 (solute carrier family 25 member 4)
- SLC60A1 (solute carrier family 60 member 1)
- SLC9A2 (solute carrier family 9 member A2)
- SSPN (sarcospan)
- STRIP2 (striatin interacting protein 2)
- SUCLA2 (succinate-CoA ligase ADP-forming subunit beta)
- SUCLG1 (succinate-CoA ligase GDP/ADP-forming subunit alpha)
- TCEA3 (transcription elongation factor A3)
- TMEM141 (transmembrane protein 141)
- TMEM182 (transmembrane protein 182)
- TMOD4 (tropomodulin 4)
- TNNI2 (troponin I2, fast skeletal type)
- TPI1 (triosephosphate isomerase 1)
- TPM3 (tropomyosin 3)
- TRIM54 (tripartite motif containing 54)
- TXNIP (thioredoxin interacting protein)
- UQCR10 (ubiquinol-cytochrome c reductase, complex III subunit X)
- UQCRB (ubiquinol-cytochrome c reductase binding protein)
- UQCRC2 (ubiquinol-cytochrome c reductase core protein 2)
- UQCRH (ubiquinol-cytochrome c reductase hinge protein)
- UQCRHL (ubiquinol-cytochrome c reductase hinge protein like)
- UQCRQ (ubiquinol-cytochrome c reductase complex III subunit VII)
- WAS (WASP actin nucleation promoting factor)
- YIPF7 (Yip1 domain family member 7)
- YPEL2 (yippee like 2)
- ZBTB16 (zinc finger and BTB domain containing 16)
- ZNF366 (zinc finger protein 366)

Set: PMC9360417-Table 7.XLSX-hyper-up-Unnamed 1
Study: PMC9360417
